# macrophage chemotaxis

Organism: Xenopus tropicalis
Source: Gene Ontology annotations
Aspect: biological process
Evidence codes: IBA biological aspect of ancestor

The movement of a macrophage in response to an external stimulus.

Genes annotated directly (3):
- lgals3 (lectin, galactoside-binding, soluble, 3): involved in, IBA
- LOC100496148 (galectin-4): involved in, IBA
- LOC116406955 (galectin-3-like): involved in, IBA

Identifier: GO:0048246
Parent terms: is a leukocyte chemotaxis; is a macrophage migration
